Organism: Homo sapiens
Source: DisGeNET, curated associations
Class: Disease or Syndrome

Associated genes (7):
- MMP2 (matrix metallopeptidase 2): score 0.52; CTD; 1 papers
- MMP9 (matrix metallopeptidase 9): score 0.51; CTD; 1 papers
- FBN1 (fibrillin 1): score 0.46; CTD; 1 papers
- ACTA2 (actin alpha 2, smooth muscle): score 0.43; CTD; 1 papers
- TGFBR2 (transforming growth factor beta receptor 2): score 0.33; CTD; 1 papers
- TGFB2 (transforming growth factor beta 2): score 0.31; CTD; 2 papers
- ROBO4 (roundabout guidance receptor 4): score 0.30; CTD; 1 papers

Disease: Aortic Aneurysm, Thoracic
UMLS: C0162872
